P11.aap
Caenorhabditis elegans, Alliance of Genome Resources curated wild-type expression

post-embryonic cell of pedigree P11.aap

Identifier: WBbt:0007228
Parent terms: is a post-embryonic cell

Genes expressed here (3):
- egl-1 (Programmed cell death activator egl-1): (Nematoda Life Stage, in situ reporter) PMID:16421192
- pag-3 (Zinc finger protein GFI1 homolog pag-3): (Nematoda Life Stage, immunohistochemistry) PMID:11923211
- mab-5 (Homeobox protein mab-5): (Nematoda Life Stage, immunohistochemistry) PMID:8103754
